Phenotype: organism heat hypersensitive
Species: Caenorhabditis elegans
Database: WormBase phenotype annotations
Description: Animals respond to heat at a lower temperature or a shorter exposure time compared to control animals.
Identifier: WBPhenotype:0001274
Parent terms: is a organism heat response variant

Genes whose perturbation gives this phenotype (20):
- acdh-11 (Acyl-CoA dehydrogenase family member 11): (allele) WBPaper00046830
- alg-1 (Protein argonaute-1): (allele) WBPaper00061892
- alg-2 (Protein argonaute-1): (allele) WBPaper00061892
- cdr-1 (CaDmium Responsive): (allele) WBPaper00041036
- cpl-1 (Cathepsin L-like): (RNAi) WBPaper00031025
- daf-16 (Forkhead box protein O): (RNAi) WBPaper00042236
- exl-1 (Chloride intracellular channel exl-1): (allele) WBPaper00053051
- F56A4.3 (GST N-terminal domain-containing protein): (RNAi) WBPaper00031473
- gcn-2 (Eukaryotic translation initiation factor 2-alpha kinase gcn-2): (allele) WBPaper00042422
- gst-10 (Glutathione S-transferase P 10;glutathione transferase): (RNAi) WBPaper00031473
- gsto-1 (Glutathione transferase omega-1): (RNAi) WBPaper00031042
- hsf-1 (Heat shock transcription factor hsf-1): (allele) WBPaper00061892
- lys-7 (Lysozyme-like protein 7): (RNAi) WBPaper00042236
- ogt-1 (UDP-N-acetylglucosamine--peptide N-acetylglucosaminyltransferase;protein O-GlcNAc transferase): (allele) WBPaper00045080
- scl-1 (SCP domain-containing protein): (RNAi) WBPaper00005759
- shc-1 (SHC-transforming protein homolog 1): (allele) WBPaper00032241
- T07D3.10 (ncRNA): (allele) WBPaper00061892
- T07D3.11 (ncRNA): (allele) WBPaper00061892
- tra-3 (Calpain-5): (RNAi) WBPaper00031025
- yap-1 (Yes-associated protein homolog 1): (allele) WBPaper00041976
